# regulatory ncRNA-mediated gene silencing

Organism: Arabidopsis thaliana
Source: Gene Ontology annotations
Aspect: biological process
Evidence codes: IBA biological aspect of ancestor; IEA electronic annotation; IMP mutant phenotype

A process in which an regulatory non-coding RNA molecule reduces expression of target genes. This can occur pre-transcriptionally by assembly of heterochromatin and prevention of transcription or co- or post-transcriptionally by targeting RNAs for degradation or by interfering with splicing or translation. This process starts once the inhibitory RNA molecule has been transcribed, and includes processing of the RNA such as cleavage, modifications, transport from the nucleus to the cytoplasm, loading onto the RISC complex, and the effect on transcription or translation.

Genes annotated directly (13):
- NRPD1A (nuclear RNA polymerase D1A): acts upstream of or within, IMP PMID:15692015
- DMS3 (defective in meristem silencing 3): acts upstream of or within, IMP PMID:18425128
- DWA1 (DWD (DDB1-binding WD40 protein) hypersensitive to ABA 1): acts upstream of or within, IMP PMID:20634427
- RDR6 (RNA-dependent RNA polymerase 6): acts upstream of or within, IMP PMID:17384170 | involved in, IEA
- CSTF64 (cleavage stimulating factor 64): involved in, IMP PMID:19965720
- SHH1 (SAWADEE HOMEODOMAIN protein): acts upstream of or within, IMP PMID:22064704 | involved in, IBA
- THO1 (nuclear matrix protein-like protein): acts upstream of or within, IMP PMID:20634427
- CHR38 (chromatin remodeling 38): acts upstream of or within, IMP PMID:17526749 | involved in, IBA
- CSTF77 (Tetratricopeptide repeat (TPR)-like superfamily protein): involved in, IMP PMID:19965720
- AT5G19350 (RNA-binding (RRM/RBD/RNP motifs) family protein): acts upstream of or within, IMP PMID:34919766
- NRPD2A (nuclear RNA polymerase D2A): acts upstream of or within, IMP PMID:15692015
- TEX1 (Transducin/WD40 repeat-like superfamily protein): acts upstream of or within, IMP PMID:20634427
- FWA (FLOWERING WAGENINGEN): acts upstream of or within, IMP PMID:17105345

Genes annotated directly: involved in, IEA (19):
- Tudor1 (TUDOR-SN protein 1)
- AT4G01780 (XH/XS domain-containing protein)
- FDM2 (XH/XS domain-containing protein)
- FDM3 (XH/XS domain-containing protein)
- SE (C2H2 zinc-finger protein SERRATE (SE))
- FDM1 (XH/XS domain-containing protein)
- FDM4 (XH/XS domain-containing protein)
- IDN2 (XH/XS domain-containing protein)
- AT5G59390 (XH/XS domain-containing protein)
- SGS3 (XS domain-containing protein / XS zinc finger domain-containing protein-like protein)
- FDM5 (XH/XS domain-containing protein)
- AT4G01180 (XH/XS domain-containing protein)
- AT2G19910 (RNA-dependent RNA polymerase family protein)
- AT3G22430 (RNA recognition motif XS domain protein)
- Tudor2 (TUDOR-SN protein 2)
- RDR1 (RNA-dependent RNA polymerase 1)
- RDR2 (RNA-dependent RNA polymerase 2)
- AT2G19920 (RNA-dependent RNA polymerase family protein)
- AT2G19930 (RNA-dependent RNA polymerase family protein)

Genes annotated directly: involved in, IBA (11):
AGO1 AGO10 AGO2 AGO3 AGO4 AGO5 AGO6 AGO7 AGO9 AT5G21030 CHR42

Further genes annotated to more specific terms (104):
ABH1, AT1G11100, AT1G20410, AT1G20920, AT1G28060, AT1G49590, AT1G50410, AT1G54440, AT1G56310, AT1G62970, AT2G16490, AT2G22370, AT2G28230, AT2G30350, AT2G33730, AT3G03870, AT3G07590, AT3G15140, AT3G17712, AT3G17740, AT3G20010, AT3G29375, AT3G31900, AT3G32280, AT3G32330,
AT3G54760, AT4G02840, AT4G10080, AT4G13530, AT4G20920, AT4G24970, AT5G09540, AT5G11470, AT5G18130, AT5G20170, AT5G35910, AT5G50780, CBP20, chr31, CHR34, CHR40, CPSF100, CSD1, CSD2, DCL1, DCL2, DCL3, DCL4, DDL, DMS11,
DRB2, DRB3, DRB4, DRB5, DRD1, DRM3, EDA16, EIP9, EMB2770, EMB3011, ESP1, ESP3, ESP4, FCA, FHL, FHY1, FPA, FVE, HEN1, HWS, HYL1, IBM1, KTF1, MET1, NAC052,
NERD, NRPB2, NRPB9B, NRPD1B, PXMT1, RCF3, RDM1, RDM4, RH20, ROS4, RS40, RS41, RTL1, RTL2, RTL3, SDE3, SDE5, SDN1, SIC, SUO, SUVH2, SUVH5, SUVH9, SUVR1, SUVR2,
SUVR4, TGH, THO2, XCT

Identifier: GO:0031047
Synonyms: RNA-dependent gene silencing
Parent terms: is a negative regulation of gene expression
Child terms with annotated genes: regulatory ncRNA-mediated heterochromatin formation (63); regulatory ncRNA-mediated post-transcriptional gene silencing (39); regulatory ncRNA processing (57)
